negative regulation of chloride transport
Sus scrofa, Gene Ontology annotations

Any process that stops, prevents or reduces the frequency, rate or extent of chloride transport.

Identifier: GO:2001226
Parent terms: is a negative regulation of monoatomic anion transport; is a regulation of chloride transport
Regulates: negatively regulates chloride transport
Aspect: biological process
Evidence codes: IEA electronic annotation

Genes annotated directly (1):
- GABRE (gamma-aminobutyric acid type A receptor subunit epsilon): involved in, IEA
